microRNA set: IRE1-TRAF2-ASK1 complex
Species: Mus musculus
Database: miEAA, miRPathDB GO Cellular component mature

microRNAs (2):
- mmu-miR-33-5p
- mmu-miR-450b-5p
